Giant cells, Embryonic fibroblasts
Mus musculus, singleCellBase

Subtypes: Spiral artery trophpblast giant cells
Papers: Optimal-Transport Analysis of Single-Cell Gene Expression Identifies Developmental Trajectories in Reprogramming
Tissue: Embryonic fibroblasts

Markers, PMID 30712874 (32):
- Fstl3 (follistatin-like 3)
- Aldh1a3 (aldehyde dehydrogenase family 1, subfamily A3)
- Trp53i11 (transformation related protein 53 inducible protein 11)
- Prl2c5 (prolactin family 2, subfamily c, member 5)
- Serpinb6b (serine (or cysteine) peptidase inhibitor, clade B, member 6b)
- Ca2 (carbonic anhydrase 2)
- Tnfrsf9 (tumor necrosis factor receptor superfamily, member 9)
- Prl2a1 (prolactin family 2, subfamily a, member 1)
- Pitrm1 (pitrilysin metallepetidase 1)
- Ascl2 (achaete-scute family bHLH transcription factor 2)
- Serpinb9e (serine (or cysteine) peptidase inhibitor, clade B, member 9e)
- Mt2 (metallothionein 2)
- Sct (secretin)
- H19 (H19, imprinted maternally expressed transcript)
- Serpinb9c (serine (or cysteine) peptidase inhibitor, clade B, member 9c)
- Lgals9 (lectin, galactose binding, soluble 9)
- Prl7b1 (prolactin family 7, subfamily b, member 1)
- Mgrn1 (mahogunin, ring finger 1)
- Mrfap1 (Morf4 family associated protein 1)
- Phactr1 (phosphatase and actin regulator 1)
- Sri (sorcin)
- Serpinb9g (serine (or cysteine) peptidase inhibitor, clade B, member 9g)
- Fthl17a (ferritin, heavy polypeptide-like 17, member A)
- 1500009L16Rik (RIKEN cDNA 1500009L16 gene)
- S100a6 (S100 calcium binding protein A6 (calcyclin))
- Ada (adenosine deaminase)
- Prl6a1 (prolactin family 6, subfamily a, member 1)
- Lgals1 (lectin, galactose binding, soluble 1)
- Plac1 (placental specific protein 1)
- Plac8 (placenta-specific 8)
- Aprt (adenine phosphoribosyl transferase)
- Serpinb9d (serine (or cysteine) peptidase inhibitor, clade B, member 9d)
